extrinsic component of synaptic vesicle membrane
Homo sapiens, Harmonizome dataset SynGO Synaptic Gene Annotations

Set type: biological term
Association: gene-biological terms associations from curated gene annotations
Measurement: association by literature curation

Genes (26):
- ATP6V1H (ATPase H+ transporting V1 subunit H)
- BIN1 (bridging integrator 1)
- TPRG1L (tumor protein p63 regulated 1 like)
- ATP6V1B2 (ATPase H+ transporting V1 subunit B2)
- ATR (ATR checkpoint kinase)
- ATP6V1E1 (ATPase H+ transporting V1 subunit E1)
- SNAP29 (synaptosome associated protein 29)
- CLTC (clathrin heavy chain)
- ATP6V1G2 (ATPase H+ transporting V1 subunit G2)
- DOC2A (double C2 domain alpha)
- AMPH (amphiphysin)
- SGTA (small glutamine rich tetratricopeptide repeat co-chaperone alpha)
- SYN3 (synapsin III)
- SYN2 (synapsin II)
- ATP6V1A (ATPase H+ transporting V1 subunit A)
- ATP6V1D (ATPase H+ transporting V1 subunit D)
- ATP6V1F (ATPase H+ transporting V1 subunit F)
- ATM (ATM serine/threonine kinase)
- ATP6V1B1 (ATPase H+ transporting V1 subunit B1)
- RPH3A (rabphilin 3A)
- ATP6V1G1 (ATPase H+ transporting V1 subunit G1)
- BTBD8 (BTB domain containing 8)
- ATP6V1C1 (ATPase H+ transporting V1 subunit C1)
- GAPDH (glyceraldehyde-3-phosphate dehydrogenase)
- DOC2B (double C2 domain beta)
- SYN1 (synapsin I)
